GOMF_HISTONE_H3K27ME3_READER_ACTIVITY
Mus musculus, MSigDB 2026.2.Mm, GO molecular function

histone H3K27me3 reader activity

Exact source: GO:0061628

Members (10):
- Cbx4 (chromobox 4)
- Cbx8 (chromobox 8)
- Cdyl (chromodomain protein, Y chromosome-like)
- Cdyl2 (chromodomain protein, Y chromosome-like 2)
- Chd5 (chromodomain helicase DNA binding protein 5)
- H1f2 (H1.2 linker histone, cluster member)
- Hdgfl2 (HDGF like 2)
- Lrwd1 (leucine-rich repeats and WD repeat domain containing 1)
- Taf1 (TATA-box binding protein associated factor 1)
- Taf7 (TATA-box binding protein associated factor 7)
